GO0016050 vesicle organization
Rattus norvegicus, miEAA, miRWalk GO mature

microRNAs (3):
rno-miR-29b-3p, rno-miR-29a-3p, rno-miR-29c-3p
